# ZNF860 (zinc finger protein 860)

Organism: Homo sapiens
Source: ChEA3, GTEx co-expression library
Content: the 300 genes whose expression follows the factor's most closely across GTEx samples

Co-expressed genes (300):
ZNF185, PAX9, VPS4B, VSIG10L, DSG1-AS1, PITX1, DSG3, TTC22, A2ML1, PPL, CSTA, LINC00958, GBP6, RAET1L, EHF, ANXA1, S100A16, CRYBG1, S100A14, MUC21, FUT6, RAET1E, BARX2, TPRXL, MAB21L4,
TMOD3, DSC2, ZDHHC13, EPIST, SPRR3, CRYBG2, RELCH, SMAGP, MALL, NMU, FAM135A, CAPN1, EPHA1, TMPRSS11BNL, KRT4, TMEM40, SAMD9, IL1RN, TGM3, TMPRSS11E, TMPRSS11B, CLCA2, KRT13, GJB2, TGM1,
MPZL2, KLK13, CYSRT1, MEAK7, GPR78, EVPLL, TRIM16, TMEM184A, SERPINB13, ADH7, SPINK5, NIBAN2, CSTB, ENDOU, SACK1A, PRSS27, TMPRSS11F, GRHL3, RAB25, EPGN, C6orf132, UGT1A7, OTOP3, RABGGTA, TMPRSS11A,
RNF223, SPRR1A, MAL2, EMP1, ESPL1, PROM2, TACSTD2, EDAR, LINC02178, SCEL, ECM1, TXNDC17, RIPK4, PGM2, CIMAP2, KRT78, EPS8L1, IQANK1, CRNN, USH1G, EPHA2, ERO1A, SACK1H, DGKA, CNFN,
PTK6, LINC01269, CPNE3, CDCP1, PADI1, ABTB3, LPAR5, TMPRSS11GP, CAPN14, TTLL12, GSTP1, KLK10, FUT3, PLD2, TTC9, RAB10, GRHL1, FABP5, TMPRSS11D, RHCG, DBNL, CRABP2, EVPL, LINC02487, PPP4R1,
NFE2L2, LINC00330, TMEM79, SERPINB3, C1orf116, DYNAP, TXN, ZBTB7C, S100A2, GIPC1, PRDM1, FALEC, SPRR2A, ZDHHC5, KLK12, TWF1, MAL, GPR87, LINC01873, TUBA1C, SERPINB2, LY6D, ZNF562, MAB21L3, FGFBP1,
TPRG1, SLK, ARF6, PYM1, CLINT1, LAD1, USP6NL, AQP3, PRSS22, GSDMC, HES2, IL36A, PHACTR4, SPRR1B, SULT2B1, HOXA1, SLC25A43, DAPP1, SEC24C, RAET1G, CLCA3P, CLIC3, RAB27B, LYPD2, NCCRP1,
RARG, TVP23B, NAGK, CELSR1, IVL, SAMD5, OR7E91P, CD164L2, ZNF561, RAB11A, TMPRSS4, ADGRF1, CALML3, BMAL2, NIPAL2, PLEKHN1, LINC02538, SPINT1, RNF222, RBBP8NL, KLK11, FOXI2, FTLP10, DUSP11, RHOV,
SH3GL1, C15orf62, LINC02323, RAB38, DHRS1, SLC7A1, SPINK7, SOWAHC, CRCT1, N4BP3, KCNK6, CBR3, RHOD, GNA15, SOX15, CCDC120, SPRR2D, RNF225, LYPD3, RCOR1, PKP3, GDPD3, PRRG4, SFN, RNF224,
ZSWIM4, MSGN1, CYP4F29P, THSD4, SPIN4, AMMECR1, CTNND1, SEMA3F, VANGL1, ESRP1, EIF6, EPS8L2, CDKN2B, S100A10, SPTLC1, GJB6, TBX6, ZNF426, IGSF3, FBXW10B, TRPV4, MIR205HG, GID8, GNAI3, DTX2,
MAST4, PIGN, SCEL-AS1, ESRP2, RCC2, PLEKHM1, GRHL2, CBR3-AS1, FAM25A, MAPK13, KRT6A, ZNF431, DMRTA2, OSBPL10, RHBDL2, DUOXA1, ALDH3B2, KRT15, NAA20, TP53AIP1, KRT5, GRN, C19orf33, KRT16P3, PKN2,
TMEM154, LPAR6, STK24, CMTR2, ALS2CL, SIM2, KMT5A, MTA2, KLF5, FABP12, IL12A-AS1, NIPAL1, GOLPH3L, CARD14, EXOC1, GJB5, CWH43, RAP2B, CSTF2, ANAPC7, KLK8, SSH3, S100A8, ANKRD20A11P, TRERF1
